Organism: Xenopus laevis
Source: Alliance of Genome Resources disease annotations
Evidence codes: IEA electronic annotation

Associated genes (1):
- msto1.L (misato 1, mitochondrial distribution and morphology regulator L homeolog): implicated via orthology, IEA based on MSTO1 (Hsa)

Disease: mitochondrial myopathy and ataxia
A mitochondrial DNA depletion syndrome characterized by cerebellar ataxia, congenital muscle involvement with histologic findings ranging from myopathic to dystrophic, and pigmentary retinopathy that has material basis in homozygous or compound heterozygous mutation in the MSTO1 gene on chromosome 1q22.
Identifier: DOID:0070750
Synonyms: mitochondrial myopathy-cerebellar ataxia-pigmentary retinopathy syndrome; MMYAT; MSTO1-related condition; MSTO1-related disorder
Parent terms: is a autosomal recessive disease; is a cerebellar ataxia; is a mitochondrial DNA depletion syndrome; is a mitochondrial myopathy
